Natural killer (NK) cells, Spleen
Homo sapiens, singleCellBase

Papers: Monocyte-derived IL-1 and IL-6 are differentially required for cytokine-release syndrome and neurotoxicity due to CAR T cells | scRNA-seq assessment of the Human lung, spleen, and esophagus tissue stability after cold preservation | Identification of pathogenic TRAIL-expressing innate immune cells during HIV-1 infection in Humanized Mouse by scRNA-Seq
Tissue: Spleen

Markers, PMID 29808007 (8):
FCGR3A, FCGR3B, KLRB1, KLRC1, KLRD1, KLRF1, KLRK1, NCAM1

Markers, PMID 31892341 (4):
CD160 FCGR3A NCAM1 NCR1

Markers, PMID 32406872 (2):
- NKG7 (natural killer cell granule protein 7)
- PRF1 (perforin 1)
